GO term: type 2 galanin receptor binding
Species: Rattus norvegicus
Database: Gene Ontology annotations
Description: Binding to a type 2 galanin receptor.
Identifier: GO:0031765
Parent terms: is a galanin receptor binding
Aspect: molecular function
Evidence codes: IEA electronic annotation; ISO sequence orthology; ISS sequence or structural similarity

Genes annotated directly (2):
- Spx (spexin hormone): enables, ISS; ISO
- Gal (galanin and GMAP prepropeptide): enables, ISS; IEA; ISO
